Disease: developmental malformations-deafness-dystonia syndrome
Species: Homo sapiens
Database: GenCC gene-disease validity submissions
Identifier: MONDO:0011823

Genes (1):
- ACTB (actin beta): strong (autosomal dominant, Genomics England PanelApp); limited (autosomal dominant, Illumina) PMID:16685646 PMID:27862284; strong (autosomal dominant, Labcorp Genetics (formerly Invitae)) PMID:16685646 PMID:25255767; supportive (autosomal dominant, Orphanet) PMID:16685646
